Organism: Rattus norvegicus
Source: Gene Ontology annotations
Aspect: biological process
Evidence codes: IEA electronic annotation; ISO sequence orthology

Genes annotated directly (3):
- Atf2 (activating transcription factor 2): involved in, ISO
- Mapk13 (mitogen activated protein kinase 13): involved in, ISO
- Jun (Jun proto-oncogene, AP-1 transcription factor subunit): involved in, IEA; ISO

GO term: cellular response to anisomycin
Any process that results in a change in state or activity of a cell (in terms of movement, secretion, enzyme production, gene expression, etc.) as a result of an anisomycin stimulus.
Identifier: GO:0072740
Parent terms: is a response to anisomycin
